Relations of Homo sapiens SEMG2 in curated interaction databases, through Pathway Commons

SEMG2 interacts with ACP3 (BioGRID) [PMID 24981860]; AQP12B (BioGRID) [PMID 33961781]; ATXN3 (BioGRID) [PMID 30455355]; AZGP1 (BioGRID) [PMID 24981860]; BHLHE23 (BioGRID) [PMID 33961781]; BSPRY (IntAct/BioGRID) [PMID 28514442, 33961781]; CALHM4 (IntAct/BioGRID) [PMID 28514442, 33961781]; CALML3 (IntAct/BioGRID) [PMID 28514442]; CD27 (IntAct/BioGRID) [PMID 26186194, 28514442, 33961781]; CDK10 (IntAct/BioGRID) [PMID 23602568]; CNGA3 (IntAct/BioGRID) [PMID 28514442, 33961781]; DHH (BioGRID) [PMID 33961781]; DLX6 (BioGRID) [PMID 33961781]; DPEP1 (BioGRID) [PMID 33961781]; ESR1 (IntAct) [PMID 25604459]; ESR2 (IntAct) [PMID 21182203]; FANCD2 (BioGRID) [PMID 31180492]; FKBP14 (BioGRID) [PMID 33961781]; FNDC5 (BioGRID) [PMID 33961781]; FOXP3 (BioGRID) [PMID 33961781]; FTH1 (IntAct/BioGRID) [PMID 28514442, 33961781]; HACD1 (IntAct/BioGRID) [PMID 26186194, 28514442, 33961781]; HAT1 (IntAct/BioGRID) [PMID 24981860]; HBB (IntAct/BioGRID) [PMID 28514442, 33961781]; HEPHL1 (IntAct/BioGRID) [PMID 28514442, 33961781].
SEMG2 interacts with HSPA8 (BioGRID) [PMID 32687490]; IFNW1 (BioGRID) [PMID 33961781]; KATNIP (IntAct) [PMID 26714646]; KIF2C (BioGRID) [PMID 33961781]; KLK2 (HPRD) [PMID 10411640]; KLK3 (BioGRID/HPRD) [PMID 11027412, 24981860]; LINC02908 (IntAct/BioGRID) [PMID 28514442, 33961781]; LINGO2 (BioGRID) [PMID 33961781]; LSM14B (IntAct/BioGRID) [PMID 26186194, 28514442, 33961781]; LYG2 (IntAct/BioGRID) [PMID 28514442, 33961781]; LYZL6 (BioGRID) [PMID 33961781]; MAPK8IP2 (BioGRID) [PMID 33961781]; MAT2B (BioGRID) [PMID 33961781]; MRE11 (BioGRID) [PMID 30179224]; MRPL46 (BioGRID) [PMID 33961781]; MSMB (BioGRID) [PMID 24981860]; MSS51 (IntAct/BioGRID) [PMID 28514442, 33961781]; MTIF3 (BioGRID) [PMID 33961781]; NEK2 (BioGRID) [PMID 29863498]; NFKB1 (IntAct) [PMID 25609649]; NUPR1 (IntAct/BioGRID) [PMID 28514442, 33961781]; NXPH3 (BioGRID) [PMID 33961781]; OR13G1 (BioGRID) [PMID 33961781]; OTOP1 (BioGRID) [PMID 33961781]; PIK3R2 (IntAct/BioGRID) [PMID 19380743].
SEMG2 interacts with POLL (IntAct/BioGRID) [PMID 26186194, 28514442, 33961781]; PPP2R2B (BioGRID) [PMID 33961781]; PRKAR2A (HPRD) [PMID 12399526]; PRKCA (HPRD) [PMID 12399526]; PTPRF (BioGRID) [PMID 25458010]; RDH11 (BioGRID) [PMID 33961781]; S100A3 (IntAct/BioGRID) [PMID 28514442, 33961781]; SEH1L (BioGRID) [PMID 24981860]; SEMG1 (BioGRID/HPRD) [PMID 9523691, 24981860]; SERPINA5 (HPRD) [PMID 8665956]; SLC22A13 (IntAct/BioGRID) [PMID 28514442, 33961781]; SMURF2 (IntAct/BioGRID) [PMID 28514442, 33961781]; SNTB2 (BioGRID) [PMID 33961781]; SOX2 (BioGRID) [PMID 34732716]; STX6 (BioGRID) [PMID 35271311]; SYT16 (IntAct/BioGRID) [PMID 28514442, 33961781]; TGM1 (HPRD) [PMID 9523691]; TIMD4 (BioGRID) [PMID 33961781]; TM2D3 (BioGRID) [PMID 33961781]; TPPP (BioGRID) [PMID 33961781]; TRIM10 (BioGRID) [PMID 33961781]; TXNDC16 (BioGRID) [PMID 33961781]; VSIG8 (IntAct/BioGRID) [PMID 28514442, 33961781]; ZNF550 (BioGRID) [PMID 33961781].